Organism: Homo sapiens
Source: Harmonizome dataset DISEASES Text-mining Gene-Disease Association Evidence Scores
Set type: disease
Association: gene-disease associations from automated text-mining of biomedical literature
Measurement: association by text-mining

Genes (69):
- ITGA2B (integrin subunit alpha 2b)
- ITGB3 (integrin subunit beta 3)
- POU2F3 (POU class 2 homeobox 3)
- VWF (von Willebrand factor)
- F7 (coagulation factor VII)
- SEBOX (SEBOX homeobox)
- FERMT3 (FERM domain containing kindlin 3)
- HLA-DPA1 (major histocompatibility complex, class II, DP alpha 1)
- GP9 (glycoprotein IX platelet)
- GP1BA (glycoprotein Ib platelet subunit alpha)
- FN1 (fibronectin 1)
- LPO (lactoperoxidase)
- RASGRP2 (RAS guanyl releasing protein 2)
- MPI (mannose phosphate isomerase)
- F2R (coagulation factor II thrombin receptor)
- PTK2 (protein tyrosine kinase 2)
- MYH9 (myosin heavy chain 9)
- F3 (coagulation factor III, tissue factor)
- BHLHE22 (basic helix-loop-helix family member e22)
- F8 (coagulation factor VIII)
- SYK (spleen associated tyrosine kinase)
- F2 (coagulation factor II, thrombin)
- ITGB2 (integrin subunit beta 2)
- CD36 (CD36 molecule (CD36 blood group))
- CD9 (CD9 molecule)
- PLCG2 (phospholipase C gamma 2)
- SCARB2 (scavenger receptor class B member 2)
- F5 (coagulation factor V)
- SCARB1 (scavenger receptor class B member 1)
- CD47 (CD47 molecule)
- ANO6 (anoctamin 6)
- SELP (selectin P)
- ICAM4 (intercellular adhesion molecule 4 (Landsteiner-Wiener blood group))
- CLEC1B (C-type lectin domain family 1 member B)
- CD63 (CD63 molecule)
- ITGB8 (integrin subunit beta 8)
- ITGB6 (integrin subunit beta 6)
- ITGB7 (integrin subunit beta 7)
- MMRN1 (multimerin 1)
- GOLPH3 (golgi phosphoprotein 3)
- COX5A (cytochrome c oxidase subunit 5A)
- ITGA2 (integrin subunit alpha 2)
- PF4 (platelet factor 4)
- VPS33B (VPS33B late endosome and lysosome associated)
- RAP1B (RAP1B, member of RAS oncogene family)
- TLN1 (talin 1)
- LCP2 (lymphocyte cytosolic protein 2)
- ITGB1 (integrin subunit beta 1)
- ITGB4 (integrin subunit beta 4)
- RASGRP1 (RAS guanyl releasing protein 1)
- PLEK (pleckstrin)
- NBPF8 (NBPF member 8)
- HPSE2 (heparanase 2 (inactive))
- DYNLRB1 (dynein light chain roadblock-type 1)
- INSC (INSC spindle orientation adaptor protein)
- ENO3 (enolase 3)
- F9 (coagulation factor IX)
- PTPN6 (protein tyrosine phosphatase non-receptor type 6)
- PPBP (pro-platelet basic protein)
- GPX2 (glutathione peroxidase 2)
- LTA4H (leukotriene A4 hydrolase)
- SPSB1 (splA/ryanodine receptor domain and SOCS box containing 1)
- NAGLU (N-acetyl-alpha-glucosaminidase)
- ZNF185 (zinc finger protein 185 with LIM domain)
- CHRM3 (cholinergic receptor muscarinic 3)
- FPR1 (formyl peptide receptor 1)
- THBS1 (thrombospondin 1)
- IGLV7-43 (immunoglobulin lambda variable 7-43)
- ICAM2 (intercellular adhesion molecule 2)

Gene list: glanzmann's thrombasthenia
OMIM mapping confirmed by DO. [LS]. (Human Disease Ontology, DOID_2219)
